Organism: Mus musculus (genes given as human orthologs)
Source: Harmonizome dataset MPO Gene-Phenotype Associations
Set type: phenotype
Association: gene-phenotype associations from phenotyping studies of knockout mice
Measurement: association by various assays depending on phenotype

Genes (8):
DNAI1, DRC1, NEK8, DNAAF3, DNAH11, DNAH5, DNAAF2, CCDC39

Set: abdominal situs inversus
A left-right reversal (or mirror reflection) of the anatomical location of the viscera of the abdomen. (Human Phenotype Ontology, HP_0003363)
Link: http://www.informatics.jax.org/searches/Phat.cgi?id=MP:0011249
